microRNA set: transcription initiation-coupled chromatin remodeling (GO:0045815)
Species: Rattus norvegicus
Database: miEAA, GO Annotations indirect mature

microRNAs (5):
rno-miR-181a-5p, rno-miR-30a-5p, rno-miR-34a-5p, rno-miR-30b-5p, rno-miR-30c-5p
